Organism: Rattus norvegicus
Source: Gene Ontology annotations
Aspect: biological process
Evidence codes: ISO sequence orthology

Genes annotated directly (1):
- Atg5 (autophagy related 5): acts upstream of or within, ISO

Further genes annotated to more specific terms (22):
Azgp1, B2m, Cd1d1, H2-m10.6l, H60al, Ide, LOC120093164, Raet1l, Raet1ll1, RT1-A, RT1-A2, RT1-CE16, RT1-CE5, RT1-Da, RT1-Db1, RT1-M1-5, RT1-M2, RT1-M3-1, RT1-M6-2, Tap1, Tap2, Tapbp

GO term: antigen processing and presentation of endogenous antigen
The process in which an antigen-presenting cell expresses antigen (peptide or lipid) of endogenous origin on its cell surface in association with an MHC protein complex.
Identifier: GO:0019883
Synonyms: antigen presentation, endogenous antigen
Parent terms: is a antigen processing and presentation
Child terms with annotated genes: antigen processing and presentation of endogenous peptide antigen (21); antigen processing and presentation, endogenous lipid antigen via MHC class Ib (1)
